Gene set: macromolecule modification (GO:0043412)
Species: Caenorhabditis elegans
Database: WormEnrichr library Coexpression Predicted GO Biological Process 2018
Set type: genes predicted for the term from their co-expression with genes already linked to it

Genes (200):
aat-3 abl-1 acn-1 ajm-1 alg-2 ama-1 amx-1 apa-2 aph-2 apm-3 aptf-4 arf-5 atg-2 C14B9.2 C33G3.4 cam-1 capg-2 cbp-1 ccar-1 cdc-25.2 cdh-3 cdh-4 cdk-11.2 cdl-1 ced-11
ceh-36 cfz-2 chd-3 cht-1 clec-78 coh-1 col-99 cpsf-3 cpt-6 crb-1 crt-1 cul-1 cyn-8 ddx-17 dgn-1 div-1 dlg-1 dnj-7 dot-1.4 dpy-11 dpy-22 dpy-23 dpy-28 dsh-2 dys-1
ebax-1 ebp-1 efl-1 efn-4 eftu-2 egl-46 elks-1 emb-5 eor-2 epg-2 epg-7 epi-1 erd-2.1 F19F10.1 F33H2.3 F40F4.7 flh-1 fzy-1 gadr-3 gadr-4 gbh-1 gck-4 gei-4 gfi-3 gip-1
git-1 grdn-1 hbl-1 hcf-1 hcp-6 hda-1 hel-1 hid-1 hlb-1 hlh-2 hlh-3 hsp-3 hst-2 jac-1 K05C4.9 K11G12.6 kle-2 lam-1 lam-2 let-268 let-4 let-413 let-418 let-653 lin-12
lin-15B lin-35 lin-53 lmn-1 lrk-1 lrp-2 M04D5.1 mab-20 magi-1 mcd-1 mcm-7 mec-8 mis-12 myrf-2 ncbp-1 nid-1 nrde-3 nsy-1 nurf-1 paa-1 pafo-1 pap-3 par-6 pat-3 pbrm-1
pcn-1 pdi-2 pdk-1 pkn-1 plrg-1 pop-1 prp-8 ptrn-1 pyr-1 R03E9.2 R09E10.5 rme-6 rpa-1 rsp-1 sax-3 sdc-1 sdc-2 sdc-3 sdn-1 sdz-28 sec-16A.2 sec-22 sem-2 set-16 sex-1
sftb-1 sir-2.1 sma-1 snrp-40.1 soap-1 sop-2 sor-1 spat-3 spc-1 spdl-1 spr-4 sprp-4 spt-5 sqt-3 src-1 stau-1 stt-3 sup-26 swan-1 syd-2 syf-3 syg-1 syg-2 taf-1 taf-11.1
tam-1 tba-1 ten-1 tlf-1 tlk-1 tln-1 top-2 tsp-21 ubq-1 uggt-1 unc-37 unc-40 unc-84 vang-1 vav-1 ver-3 vet-6 wdr-5.1 Y34B4A.2 zeel-1 zen-4 zipt-7.2 ZK686.3 zoo-1 ztf-11
